Gene set: rbm12
Species: Homo sapiens
Database: Harmonizome dataset GeneRIF Biological Term Annotations
Description: RNA binding motif protein 12. This gene encodes a protein that contains several RNA-binding motifs, potential transmembrane domains, and proline-rich regions. This gene and the gene for copine I overlap at map location 20q11.21. Alternative splicing in the 5' UTR results in four transcript variants. All variants encode the same protein. [provided by RefSeq, Nov 2010] (NCBI Entrez Gene Database, 10137)
Set type: biological term
Association: gene-biological term associations from literature-supported statements describing functions of genes
Measurement: association by literature curation

Genes (2):
- CPNE1 (copine 1)
- RBM12 (RNA binding motif protein 12)
